Gene set: hsa-miR-519b-5p
Species: Homo sapiens
Database: Harmonizome dataset TargetScan Predicted Nonconserved microRNA Targets
Link: http://www.targetscan.org/cgi-bin/targetscan/vert_70/targetscan.cgi?mirg=hsa-miR-519b-5p
Set type: microRNA
Association: target gene-microRNA associations predicted using nonconserved miRNA seed sequences
Measurement: association by computational motif search

Genes (371):
TMPRSS15, TRIOBP, IGFL4, AKAP5, MSH5, ZNF124, PRXL2A, DHPS, MORC1, AKAP6, SCNN1B, CHORDC1, WDPCP, CRYBA1, GHSR, AMZ2, ZCCHC10, SFT2D3, SYDE2, NRCAM, ACSM3, IGFBP1, SAV1, SALL4, FBXO40,
MAP4K3, RP1, TMEM65, CDCP2, MUC21, TFRC, TRIM10, SIKE1, THTPA, RHOBTB3, DSC1, CCDC179, TP53BP2, DLL3, NDUFC2-KCTD14, CDC5L, DNMBP, RELL1, EYS, KBTBD4, CYLC2, ACSL4, MIOS, ESCO2, BATF3,
ZNF45, ELOVL6, PRRC1, FLG2, LRRC28, ZNF257, PI4K2B, AHI1, ANKRD12, ZNF112, ENDOU, RAD51AP1, PBDC1, ACTC1, DKK1, CCNL1, DISC1, GPX6, CABLES2, DEPDC5, FBXO34, ESM1, PTPN21, CASD1, UACA,
ANKRD28, PPM1B, TMPRSS11E, LYN, HUNK, RSL24D1, CREG2, GALNT11, PRPF38A, HARS2, MRC1, PRDM15, ZNF136, RIOX2, PDZK1, TMEM42, ZIC1, SFRP4, SMAD5, ODF2, NUAK2, TCHP, FAM131B, RNF41, ADAM17,
NUDT4, CD2BP2, GIPC3, CPSF2, OGA, MYO5A, IPO9, INTS14, GINS2, CYP51A1, TACR3, CLEC3A, PEX12, WFDC12, TBR1, ETV6, NAT10, GRWD1, RNF111, RRM1, TMEM53, SYT1, POLR3H, RABGAP1, LY75-CD302,
RB1CC1, NLRX1, UBE2I, RPS20, RANBP2, TGOLN2, CD302, ZNF507, ADAM9, TPD52L3, FBXL2, ZNF367, COX20, SEMA6A, MSANTD4, SLC25A33, CFLAR, TRPA1, JUP, LPGAT1, ATP11A, AP3M2, LHFPL5, CXCL11, PEF1,
AARSD1, CCER1, PUM2, SEMA3G, MTHFS, RALGAPA1, TNFSF15, PRKDC, TRAF6, EVA1A, PRX, CEP44, CKAP5, ATF3, FBXO43, KIF4B, NFKBIZ, ABHD12, NXPE3, IFRD1, WDFY1, RPL27A, PPP2R3A, PPP4R3B, GRM6,
ST20-MTHFS, BLVRB, PAICS, FAM114A2, ZNF519, NOX5, ZNF512, ZNF546, TNFAIP3, AFG1L, GOLPH3, ATP2A2, PAK2, ECHDC1, SLC39A6, LARP4B, PPP1R9A, WDR73, ACACA, TERF2IP, CPPED1, EPB41L5, LCP1, ALKBH8, ELP4,
ZNF566, NCEH1, RABIF, CD9, HMX1, PHOX2B, DOCK5, TAS2R50, PRRG1, CNTNAP1, REXO1, ASPHD2, APOA2, PLAAT5, FLI1, EIF2AK1, NME9, POLR2J, C6orf136, IP6K2, CHAT, CEBPA, SLC25A30, FUT1, SLC25A6,
CIRSR, CD72, AIPL1, NOS3, NCOA2, ZBED2, SHE, TTC31, CNTLN, APBA2, ODAPH, COL3A1, LMNA, NAA20, TLR2, SF3B3, MCF2L, PHKA1, ELL2, DPP6, ZFP64, TBX5, XDH, C5orf63, ZSCAN25,
ZNF823, COXFA4, EEF1E1, CDH8, INA, MANEAL, ITGB1BP1, SLC39A9, ELMO1, UBE2K, HNRNPDL, SNX15, DNM3, BTBD7, MAL2, CDYL, WDFY3, COL4A6, RTL4, MMGT1, CLK4, RASGRP3, RPS23, KRT32, MSR1,
CCT5, HACD4, TMPPE, NF1, STARD7, CCDC144NL, RSAD2, CALN1, DCTPP1, GFRA2, PBOV1, BAIAP3, PPP1R3G, M6PR, PGM3, TYW2, SCAF11, FAM174B, RAB3IP, BMPR1A, FCRL1, POU2F3, NCOA1, CAPN6, GLO1,
CNNM3, SIRPG, ZNF609, SLC19A4P, SORBS2, HHLA1, RNF40, LAMC2, SPECC1, TESMIN, NUDT21, MYO3B, EFS, E2F7, NRXN2, RAB23, XKR8, SHISA9, ZNF169, GAD2, ANK2, MANEA, DISP2, MMP1, PDZD4,
NRXN3, CD24, CYTIP, EFHC2, WDR64, RIOK1, SCN1A, HAUS6, ZNF22, CHURC1, HNRNPR, CD2AP, CYP2C18, ELAC1, CTBS, DDHD2, CD44, SUV39H2, RAI14, RBM41, ZNF716, APOL4, ZNF678, DNAI4, MXD1,
F13A1, PGPEP1L, NPY2R, GPR65, GGA3, SESN2, NYAP2, PLCB2, NELL2, DCUN1D2, SLC16A1, C7orf33, BACH1, KLHL7, LHFPL3, HDAC5, ATP6V1G1, NCBP3, MYL1, DBNDD2, DTL
